# NCI-H209

Organism: Homo sapiens
Source: Harmonizome dataset COSMIC Cell Line Gene CNV Profiles
Set type: cell line
Association: gene-cell line associations by copy number variation of gene across cell lines
Measurement: copy number variation by microarray

Small cell lung cancer cell line. (BRENDA Tissue and Enzyme Source Ontology, BTO_0003020)

High copy number (11):
- THOC1 (THO complex subunit 1)
- ROCK1P1 (Rho associated coiled-coil containing protein kinase 1 pseudogene 1)
- COLEC12 (collectin subfamily member 12)
- USP14 (ubiquitin specific peptidase 14)
- CETN1 (centrin 1)
- YES1 (YES proto-oncogene 1, Src family tyrosine kinase)
- TYMS (thymidylate synthetase)
- ENOSF1 (enolase superfamily member 1)
- CLUL1 (clusterin like 1)
- ADCYAP1 (adenylate cyclase activating polypeptide 1)
- DUX4 (double homeobox 4)

Low copy number (27):
- RASGEF1B (RasGEF domain family member 1B)
- DNASE1 (deoxyribonuclease 1)
- MIR3660 (microRNA 3660)
- HDAC2 (histone deacetylase 2)
- MARCKS (myristoylated alanine rich protein kinase C substrate)
- TRAP1 (TNF receptor associated protein 1)
- FAM81B (family with sequence similarity 81 member B)
- SLX4 (SLX4 structure-specific endonuclease subunit)
- LINC02880 (long independently transcribed non-coding RNA 2880)
- CREBBP (CREB binding lysine acetyltransferase)
- ARRDC3-AS1 (ARRDC3 antisense RNA 1)
- ARRDC3 (arrestin domain containing 3)
- ADGRV1 (adhesion G protein-coupled receptor V1)
- MBLAC2 (metallo-beta-lactamase domain containing 2)
- LYSMD3 (LysM domain containing 3)
- POLR3G (RNA polymerase III subunit G)
- CETN3 (centrin 3)
- NR2F1 (nuclear receptor subfamily 2 group F member 1)
- MIR2277 (microRNA 2277)
- MCTP1 (multiple C2 and transmembrane domain containing 1)
- SLF1 (SMC5/6 complex localization factor 1)
- KIAA0825 (KIAA0825)
- NR2F1-AS1 (NR2F1 regulatory antisense RNA 1)
- ARB2A (ARB2 cotranscriptional regulator A)
- POU5F2 (POU domain class 5, transcription factor 2)
- CFHR1 (complement factor H related 1)
- CFHR3 (complement factor H related 3)
